Organism: Mus musculus
Source: miEAA, miRTarBase mature

microRNAs (10):
- mmu-miR-124-3p
- mmu-miR-155-5p
- mmu-miR-17-5p
- mmu-miR-210-3p
- mmu-miR-344d-3p
- mmu-miR-344e-3p
- mmu-miR-362-5p
- mmu-miR-410-3p
- mmu-miR-466f-3p
- mmu-miR-703

microRNA set: Tcf7l2
